Organism: Homo sapiens
Source: Gene Ontology annotations
Aspect: biological process
Evidence codes: IDA direct assay; IEA electronic annotation; ISS sequence or structural similarity; NAS non-traceable author statement; TAS traceable author statement

Genes annotated directly (10):
- BATF (basic leucine zipper ATF-like transcription factor): involved in, ISS; IEA
- IL6 (interleukin 6): involved in, IDA PMID:27893700; NAS PMID:32680955; ISS
- IL6R (interleukin 6 receptor): involved in, NAS PMID:32680955; ISS PMID:27893700
- IL6ST (interleukin 6 cytokine family signal transducer): involved in, NAS PMID:32680955; ISS; ISS PMID:27893700
- IRF4 (interferon regulatory factor 4): involved in, ISS; IEA
- JAK1 (Janus kinase 1): involved in, TAS PMID:27893700
- LY9 (lymphocyte antigen 9): involved in, IDA PMID:22184727
- SLAMF6 (SLAM family member 6): involved in, IDA PMID:22184727
- SOCS3 (suppressor of cytokine signaling 3): involved in, TAS PMID:27893700
- STAT3 (signal transducer and activator of transcription 3): involved in, ISS; ISS PMID:27893700

Complexes and other annotated entities (1):
- Membrane bound interleukin-6 mIL6R receptor-ligand cluster-signalling complex: involved in, NAS PMID:32680955

GO term: T-helper 17 cell lineage commitment
The process in which a CD4-positive, alpha-beta T cell becomes committed to becoming a T-helper 17 cell, a CD4-positive, alpha-beta T cell with the phenotype RORgamma-t-positive that produces IL-17.
Identifier: GO:0072540
Synonyms: T-helper 17 cell fate commitment; Th17 cell lineage commitment; Th17 fate commitment
Parent terms: is a T-helper cell lineage commitment; part of T-helper 17 cell differentiation
